# spindle pole

Organism: Homo sapiens
Source: Harmonizome dataset COMPARTMENTS Curated Protein Localization Evidence Scores
Set type: cellular component
Association: protein-cellular component associations by integrating evidence from manual literature curation
Measurement: association by literature curation

Either of the ends of a spindle, where spindle microtubules are organized; usually contains a microtubule organizing center and accessory molecules, spindle microtubules and astral microtubules. (Gene Ontology, GO_0000922)

Genes (97):
- CEP44 (centrosomal protein 44)
- LATS1 (large tumor suppressor kinase 1)
- SGO1 (shugoshin 1)
- CTDP1 (CTD phosphatase 1)
- KATNA1 (katanin catalytic subunit A1)
- KNSTRN (kinetochore localized astrin (SPAG5) binding protein)
- BIRC6 (baculoviral IAP repeat containing 6)
- HAUS8 (HAUS augmin like complex subunit 8)
- HAUS1 (HAUS augmin like complex subunit 1)
- LATS2 (large tumor suppressor kinase 2)
- KIF2A (kinesin family member 2A)
- TPX2 (TPX2 microtubule nucleation factor)
- PSRC1 (proline and serine rich coiled-coil 1)
- NUMA1 (nuclear mitotic apparatus protein 1)
- CENPF (centromere protein F)
- SPAG5 (sperm associated antigen 5)
- FAM110C (family with sequence similarity 110 member C)
- MTCL1 (microtubule crosslinking factor 1)
- TUBG1 (tubulin gamma 1)
- RASSF1 (Ras association domain family member 1)
- CEP19 (centrosomal protein 19)
- CTNNB1 (catenin beta 1)
- CUL3 (cullin 3)
- DDX11L8 (DEAD/H-box helicase 11 like 8 (pseudogene))
- DDX11 (DEAD/H-box helicase 11)
- SMC3 (structural maintenance of chromosomes 3)
- UNC119 (unc-119 lipid binding chaperone)
- CEP89 (centrosomal protein 89)
- CEP85 (centrosomal protein 85)
- WDR62 (WD repeat domain 62)
- AUNIP (aurora kinase A and ninein interacting protein)
- CDK5RAP2 (CDK5 regulatory subunit associated protein 2)
- CETN1 (centrin 1)
- UMOD (uromodulin)
- TNKS (tankyrase)
- PKP4 (plakophilin 4)
- KATNB1 (katanin regulatory subunit B1)
- TOPBP1 (DNA topoisomerase II binding protein 1)
- SACK1D (scaffolding CK1 anchoring protein D)
- NPM1 (nucleophosmin 1)
- PLEKHG6 (pleckstrin homology and RhoGEF domain containing G6)
- TUBGCP3 (tubulin gamma complex component 3)
- CSPP1 (centrosome and spindle pole associated protein 1)
- MAP10 (microtubule associated protein 10)
- CEP128 (centrosomal protein 128)
- ALMS1 (ALMS1 centrosome and basal body associated protein)
- RMDN3 (regulator of microtubule dynamics 3)
- MAD2L1P1 (mitotic arrest deficient 2 like 1 pseudogene 1)
- DYNC1I1 (dynein cytoplasmic 1 intermediate chain 1)
- ZW10 (zw10 kinetochore protein)
- CALM3 (calmodulin 3)
- TBCCD1 (TBCC domain containing 1)
- KNTC1 (kinetochore associated 1)
- DCTN1 (dynactin subunit 1)
- FBF1 (Fas binding factor 1)
- SPDL1 (spindle apparatus coiled-coil protein 1)
- POC1A (POC1 centriolar protein A)
- NUP62 (nucleoporin 62)
- POC1B (POC1 centriolar protein B)
- ODF2 (outer dense fiber of sperm tails 2)
- CKAP2 (cytoskeleton associated protein 2)
- CKAP5 (cytoskeleton associated protein 5)
- PRC1 (protein regulator of cytokinesis 1)
- KLHL22 (kelch like family member 22)
- KLHL21 (kelch like family member 21)
- CEP95 (centrosomal protein 95)
- CDC25B (cell division cycle 25B)
- MAD2L1 (mitotic arrest deficient 2 like 1)
- AURKA (aurora kinase A)
- CALM2 (calmodulin 2)
- NEK7 (NIMA related kinase 7)
- NEK6 (NIMA related kinase 6)
- DYNC1LI1 (dynein cytoplasmic 1 light intermediate chain 1)
- SBDS (SBDS ribosome maturation factor)
- CALM1 (calmodulin 1)
- DLGAP5 (DLG associated protein 5)
- NIN (ninein)
- CEP63 (centrosomal protein 63)
- CDC6 (cell division cycle 6)
- OR2A4 (olfactory receptor family 2 subfamily A member 4)
- PLK1 (polo like kinase 1)
- CCNB1 (cyclin B1)
- TOPORS (TOP1 binding arginine/serine rich protein, E3 ubiquitin ligase)
- NDE1 (nudE neurodevelopment protein 1)
- RGS14 (regulator of G protein signaling 14)
- TUBGCP4 (tubulin gamma complex component 4)
- NEK2 (NIMA related kinase 2)
- TUBGCP5 (tubulin gamma complex component 5)
- TUBGCP2 (tubulin gamma complex component 2)
- TUBGCP6 (tubulin gamma complex component 6)
- CEP250 (centrosomal protein 250)
- NEDD1 (NEDD1 gamma-tubulin ring complex targeting factor)
- ASPM (assembly factor for spindle microtubules)
- ROCK2 (Rho associated coiled-coil containing protein kinase 2)
- NUBP2 (NUBP iron-sulfur cluster assembly factor 2, cytosolic)
- NEDD9 (neural precursor cell expressed, developmentally down-regulated 9)
- MAPK14 (mitogen-activated protein kinase 14)
